Pathway: EGF Signalling Pathway
Species: Mus musculus
Database: SMPDB, Enrichment Map gene sets
Identifier: SMP0120948
Note: members projected from human orthologs

Genes (22):
Prkca, Jun, Map2k7, Erbb4, Fos, Map2k1, Rasa1, Mapk8, Stat3, Elk1, Egf, Hras, Srf, Map3k1, Plcg1, Mapk3, Grb2, Jak2, Stat5a, Prkcb, Shc1, Raf1
